Organism: Homo sapiens
Source: ChEA3 tissue library, innate immunity
Content: genes co-expressed with the factor in samples of this tissue

Co-expressed genes (300):
OR10A3, RP11-21G20.4, WBP1LP3, AC093787.1, RP11-436P7.1, MTCO3P35, RP11-247C2.1, KLF17P2, RP11-15J10.9, RP11-822P1.1, SRSF1P1, RPL7AP72, AC152010.1, SNRPCP20, AC079776.6, DDX39AP1, AC004006.2, REXO1L6P, RP11-44F21.4, RP11-529A4.5, RP5-862K6.4, RP11-641A6.8, OR2T1, LCE4A, BNIP3P31,
RP5-1051D14.2, CYP4A44P, CH17-223I5.1, TGIF2LX, RP11-448N11.3, RP11-79C6.1, RP13-77O11.8, SSX15P, AP000350.8, IGLVI-42, RP11-429G17.2, RP11-5C23.4, IGLVIV-53, OR4X7P, DEFA7P, FGFR3P1, RP11-97I14.1, ABHD17AP7, RP11-111A24.1, HNRNPDLP1, RP11-1008M1.1, FAT1P1, RP11-134C1.1, RP4-668E10.2, AC004022.7,
PIGQP1, GS1-466O4.2, RP11-31H15.2, RP11-434J24.3, RP11-510N19.3, RP11-313I2.13, RPL12P3, CYP3A54P, RP11-218D6.3, RP13-60P5.2, RP4-710L4.2, RP5-1014O16.9, RP11-265D19.8, RP11-472F19.1, AC087651.1, OR2AS2P, RP1-197O17.3, RP11-944L7.6, RP13-177J6.4, RP13-34L8.7, MTCO1P52, RP11-163I18.2, COX6CP5, DEFB106A, LL22NC03-23C6.15,
MTND4LP16, RP11-666A1.7, RP11-993B23.1, RP11-359P18.5, RP11-42L13.2, RP11-467L19.6, RP11-432M8.10, OR4A44P, RP11-359P18.8, AC002429.4, TOMM22P6, RP11-292K15.1, ABC12-47043100G14.2, AC005042.1, AC005176.1, AC006499.9, AC007322.5, AC008622.1, AC008641.1, AC009121.1, AC009947.5, AC010086.5, AC010141.8, AC010518.2, AC011380.1,
AC012363.1, AC015818.6, AC016734.1, AC017019.1, AC018902.1, AC022210.1, AC026449.1, AC055866.1, AC069499.1, AC073130.2, AC087499.8, AC091304.1, AC098784.1, AC104581.1, AC105009.1, AC126407.1, AC137675.1, AL049872.1, AL135842.1, AL138751.1, AL158839.1, AL356135.1, AP001506.1, AP001888.1, BPY2DP,
BRK1P2, BTG4P1, CDY11P, CDY19P, CDY8P, CH17-184J24.2, CH17-184J24.3, CH17-184J24.4, CH17-184J24.5, CH17-220P3.1, CH17-220P3.2, CH17-220P3.3, COX6B1P7, CR759815.1, CR847794.1, CT476828.1, CT476828.10, CT476828.12, CT476828.13, CT476828.14, CT476828.15, CT476828.16, CT476828.17, CT476828.18, CT476828.19,
CT476828.2, CT476828.23, CT476828.24, CT476828.25, CT476828.3, CT476828.4, CT476828.6, CT476828.7, CT476828.8, CT476828.9, CTD-2026D23.1, CTD-2031P19.4, CYP3A137P, CYP4A43P, DUX4L1, DUX4L2, DUX4L3, DUX4L5, DUX4L6, FAM197Y1P, FCF1P9, GPM6BP1, GPM6BP2, GPM6BP3, GU182339.6,
GU182343.5, GU182353.5, GU182354.3, GU182354.5, GU182355.5, GU182358.3, HSFY6P, HSFY7P, HSFY8P, IGHD1-1, IGHD1-14, IGHD1-20, IGHD1-26, IGHD1-7, IGHD1OR15-1A, IGHD1OR15-1B, IGHD2-21, IGHD3OR15-3A, IGHD3OR15-3B, IGHD4-11, IGHD4-17, IGHD4-23, IGHD4-4, IGHD4OR15-4A, IGHD4OR15-4B,
IGHD5-12, IGHD5-18, IGHD5-24, IGHD5-5, IGHD5OR15-5A, IGHD5OR15-5B, IGHD6-13, IGHD6-19, IGHD6-25, IGHD6-6, IGHD7-27, IGHV1OR16-2, IGHVII-15-1, IGHVII-40-1, IGHVII-53-1, IGHVII-67-1, IGHVIII-22-2, IGHVIII-25-1, IGHVIII-26-1, IGHVIII-5-1, IGKV2-36, KRTAP19-11P, KRTAP5-14P, KRTAP9-10P, KRTAP9-11P,
LA16C-60G3.5, MICG, MTCO1P35, MTND1P12, NMTRS-TGA3-1, OR2U2P, OR8I4P, PLA2G12AP2, PRAMEF28P, RAB9AP5, RP1-138A5.2, RP1-232L24.5, RP1-37N7.7, RP1-52J10.9, RP1-60G11.1, RP1-66C13.2, RP1-85D24.4, RP1-91N13.1, RP11-1236K1.11, RP11-139F9.1, RP11-1437A8.7, RP11-143N13.3, RP11-144A16.5, RP11-145M9.2, RP11-147B8.3,
RP11-157B13.10, RP11-167H9.1, RP11-175M2.1, RP11-17E15.1, RP11-1J4.1, RP11-23E10.5, RP11-23E10.7, RP11-244B22.7, RP11-248E9.1, RP11-248E9.4, RP11-279O22.1, RP11-284H12.1, RP11-289I10.3, RP11-295P22.3, RP11-303G3.10, RP11-309H21.4, RP11-324E6.8, RP11-32B5.4, RP11-356K22.1, RP11-370P15.1, RP11-373F14.1, RP11-386D6.3, RP11-390C19.1, RP11-395E19.5, RP11-432M8.4,
RP11-441G8.1, RP11-453N3.7, RP11-467N20.11, RP11-467N20.6, RP11-467N20.8, RP11-468N14.3, RP11-468N14.8, RP11-483E23.12, RP11-529J17.5, RP11-536C10.17, RP11-536C10.22, RP11-536P16.11, RP11-536P16.3, RP11-539E17.3, RP11-552E4.4, RP11-552J9.13, RP11-564H18.1, RP11-573C10.1, RP11-575N15.1, RP11-586K12.5, RP11-586K12.7, RP11-686N4.1, RP11-726G23.6, RP11-762J3.1, RP11-790L1.3

Transcription factor: FOXR2 (forkhead box R2)
